# adaptive thermogenesis

Organism: Xenopus laevis
Source: Gene Ontology annotations
Aspect: biological process
Evidence codes: IEA electronic annotation

The regulated production of heat in response to short term environmental changes, such as stress, diet or reduced temperature.

Genes annotated directly (1):
- pm20d1.L (peptidase M20 domain containing 1 L homeolog): acts upstream of or within, IEA

Identifier: GO:1990845
Parent terms: is a temperature homeostasis
